Organism: Homo sapiens
Source: Harmonizome dataset DGIdb Drug Targets 2026
Set type: drug
Association: protein-drug associations by data aggregation and curation
Measurement: association by data aggregation

Genes (1):
- AR (androgen receptor)

Set: PENCYCURON
A member of the class of ureas carrying 4-chlorobenzyl and cyclopentyl substituents at position 1 and a phenyl substituent at position 3. A fungicide used to control diseases caused by Rhizoctonia solani and Pellicularia spp. It is not highly toxic to mammals but is moderately toxic to birds, most aquatic organisms, honeybees and earthworms. (Chemical Entities of Biological Interest Ontology, CHEBI_7957)
Link: https://dgidb.org/results?searchType=drug&searchTerms=PENCYCURON
